Set: PMC3042531__F3
Species: Homo sapiens
Database: Harmonizome dataset PFOCR Pathway Figure Associations 2024
Description: Regulation of Innate Immunity by signaling pathways emerging from the endoplasmic reticulum. (Pathway Figure Optical Character Recognition, )
Study: PMC3042531
Link: https://pfocr.wikipathways.org/figures/PMC3042531__F3.html
Set type: pathway
Association: protein-pathway associations extracted from figures in published literature
Measurement: association by literature curation

Genes (8):
ATF4, ATF6, IL6, MYD88, TIRAP, TLR4, TNF, XBP1
